Organism: Caenorhabditis elegans
Source: Gene Ontology annotations
Aspect: biological process
Evidence codes: IBA biological aspect of ancestor; IEA electronic annotation; IGI genetic interaction; IMP mutant phenotype

Genes annotated directly (6):
- gsr-1 (Glutathione reductase, mitochondrial): involved in, IMP PMID:27117030; IEA; IBA
- png-1 (Peptide-N(4)-(N-acetyl-beta-glucosaminyl)asparagine amidase): involved in, IGI with SGD:S000003441, SGD:S000004033 PMID:17509531
- prdx-6 (Thioredoxin domain-containing protein): involved in, IBA; IEA
- tpi-1 (Triosephosphate isomerase): involved in, IMP PMID:18154684
- trxr-1 (Thioredoxin reductase 1;thioredoxin-disulfide reductase): involved in, IEA; IBA
- trxr-2 (putative glutathione reductase 2): involved in, IEA; IBA

Genes annotated directly: involved in, IEA (31):
C30H6.8, C32D5.8, C35B1.5, D2092.4, dnj-27, dpy-11, erp-44.1, erp-44.3, F17B5.1, F29B9.5, F35G2.1, F47B7.2, gpx-5, gpx-6, gpx-7, nxnr-1, pdi-3, R05H5.3, T05F1.11, T10H10.2, T20D4.7, T28A11.13, trx-3, trx-4, trx-5,
txdc-12.1, txl-1, Y49E10.4, Y55F3AR.2, Y73B6BL.12, ZK973.11

Genes annotated directly: involved in, IBA (8):
- kri-1 (FERM domain-containing protein)
- prdx-2 (Peroxiredoxin prdx-2)
- prdx-3 (putative peroxiredoxin prdx-3)
- selt-1.1 (Thioredoxin reductase-like selenoprotein T homolog selt-1.1)
- selt-1.2 (Thioredoxin reductase-like selenoprotein T homolog selt-1.2)
- trx-1 (Thioredoxin-1)
- trx-2 (Thioredoxin;putative thioredoxin-2)
- W01B11.6 (Thioredoxin domain-containing protein)

GO term: cell redox homeostasis
Any process that maintains the redox environment of a cell or compartment within a cell.
Identifier: GO:0045454
Parent terms: is a cellular homeostasis
